Organism: Gallus gallus
Source: Gene Ontology annotations
Aspect: biological process
Evidence codes: IEA electronic annotation; ISS sequence or structural similarity

Genes annotated directly (1):
- SIX3 (SIX homeobox 3): involved in, IEA; ISS

GO term: forebrain dorsal/ventral pattern formation
The formation of specific regional progenitor domains along the dorsal-ventral axis in the developing forebrain.
Identifier: GO:0021798
Synonyms: forebrain dorsal-ventral pattern formation; forebrain dorsoventral pattern formation
Parent terms: is a dorsal/ventral pattern formation; part of forebrain regionalization
